helicase activity (GO:0004386)
Caenorhabditis elegans, WormEnrichr library GO Molecular Function GeneRIF

Set type: genes linked to the term through PubMed papers that mention both

Genes (13):
- cku-70 (Ku domain-containing protein)
- dcr-1 (Death-promoting deoxyribonuclease)
- drh-1 (Helicase ATP-binding domain-containing protein;RNA helicase)
- drh-3 (Helicase ATP-binding domain-containing protein)
- gmn-1 (Geminin homolog)
- him-6 (RecQ-like DNA helicase blm-1)
- laf-1 (ATP-dependent RNA helicase laf-1)
- let-765 (Protein strawberry notch homolog)
- lin-3 (EGF-like domain-containing protein;Protein lin-3)
- rpa-1 (putative replication factor A 73 kDa subunit)
- slx-1 (Structure-specific endonuclease subunit SLX1 homolog)
- somi-1 (Zinc finger protein somi-1)
- wrn-1 (ATP-dependent helicase wrn-1)
